USP49 (Homo sapiens): relations recorded in curated interaction databases

USP49 interacts with AARSD1 (IntAct) [PMID 25036637]; ANKRD28 (IntAct/BioGRID) [PMID 19615732]; ANKRD52 (IntAct/BioGRID) [PMID 19615732]; APOBEC3G (BioGRID) [PMID 31397674]; BAG2 (BioGRID) [PMID 35367823]; CACYBP (IntAct) [PMID 25036637]; CCAT1 (BioGRID) [PMID 34431227]; CDC37 (IntAct) [PMID 25036637]; CETN1 (IntAct/BioGRID) [PMID 19615732]; CETN2 (IntAct/BioGRID) [PMID 19615732, 33961781]; CETN3 (IntAct/BioGRID) [PMID 19615732, 33961781, 35367823]; COPA (IntAct/BioGRID) [PMID 19615732]; CTNNB1 (BioGRID) [PMID 30323974]; DICER1 (IntAct/BioGRID) [PMID 19615732]; DUSP1 (BioGRID) [PMID 30246457]; EZH2 (BioGRID) [PMID 29669287]; F7 (IntAct/BioGRID) [PMID 19615732]; FBXO45 (BioGRID) [PMID 35279684]; FKBP5 (IntAct/BioGRID) [PMID 19615732, 25036637, 28363942, 34431227]; FKBP6 (IntAct) [PMID 25036637]; H2AX (BioGRID) [PMID 35598681]; H2BC21 (BioGRID) [PMID 23824326]; HADHA (IntAct/BioGRID) [PMID 19615732]; HSF2 (IntAct) [PMID 25036637]; HSP90AA1 (IntAct) [PMID 25036637].
USP49 interacts with HSPH1 (BioGRID) [PMID 35367823]; HUWE1 (IntAct/BioGRID) [PMID 19615732]; IMPG1 (BioGRID) [PMID 33961781]; IPO7 (IntAct/BioGRID) [PMID 19615732]; IPO9 (IntAct/BioGRID) [PMID 19615732]; IVNS1ABP (BioGRID) [PMID 35367823]; KRR1 (IntAct/BioGRID) [PMID 19615732]; LRPPRC (IntAct/BioGRID) [PMID 19615732]; MCM6 (IntAct/BioGRID) [PMID 19615732]; MSX1 (BioGRID) [PMID 35273362]; NAMPT (IntAct/BioGRID) [PMID 32296183]; NR3C1 (BioGRID) [PMID 34610959]; NUDCD3 (IntAct) [PMID 25036637]; NUP85 (IntAct/BioGRID) [PMID 19615732]; PAX9 (BioGRID) [PMID 35273362]; PDCD2 (IntAct/BioGRID) [PMID 19615732]; PPM1G (IntAct/BioGRID) [PMID 19615732]; PPP5C (IntAct/BioGRID) [PMID 19615732]; PPP6R1 (IntAct/BioGRID) [PMID 19615732]; PPP6R2 (IntAct/BioGRID) [PMID 19615732]; PPP6R3 (IntAct/BioGRID) [PMID 19615732]; PRKACA (IntAct/BioGRID) [PMID 19615732]; PSMC5 (BioGRID) [PMID 23824326]; PTCD2 (IntAct/BioGRID) [PMID 32296183]; PTGES3 (IntAct) [PMID 25036637].
USP49 interacts with PTGES3L-AARSD1 (IntAct) [PMID 25036637]; RBCK1 (BioGRID) [PMID 23105109]; RPN1 (IntAct/BioGRID) [PMID 19615732]; RUVBL1 (BioGRID) [PMID 23824326]; SHCBP1 (IntAct/BioGRID) [PMID 19615732]; SHPRH (IntAct/BioGRID) [PMID 19615732]; SLC39A7 (IntAct/BioGRID) [PMID 19615732]; STAMBPL1 (IntAct/BioGRID) [PMID 19615732]; STING1 (BioGRID) [PMID 27801882, 30943264]; STIP1 (IntAct/BioGRID) [PMID 19615732]; STUB1 (IntAct) [PMID 25036637]; SUGT1 (IntAct) [PMID 25036637]; TP53 (BioGRID) [PMID 29748582]; TRIM35 (BioGRID) [PMID 23105109]; UBR5 (IntAct/BioGRID) [PMID 19615732]; USP44 (IntAct/BioGRID) [PMID 19615732, 32076268]; WRNIP1 (BioGRID) [PMID 35367823]; YARS2 (IntAct/BioGRID) [PMID 19615732]; ZHX2 (BioGRID) [PMID 36037364]; ZNF774 (IntAct/BioGRID) [PMID 32296183].